Organism: Homo sapiens
Source: Alliance of Genome Resources disease annotations
Evidence codes: IAGP association of genotype and phenotype; IEA electronic annotation

Associated genes (5):
- EWSR1 (EWS RNA binding protein 1): implicated via orthology, IEA based on caz (Dme)
- FUS (FUS DNA/RNA binding protein): implicated, IAGP PMID:19251628; IAGP | implicated via orthology, IEA based on Fus (Mmu), caz (Dme)
- GSTO1 (glutathione S-transferase omega 1): implicated via orthology, IEA based on GstO2 (Dme)
- GSTO2 (glutathione S-transferase omega 2): implicated via orthology, IEA based on GstO2 (Dme)
- TAF15 (TATA-box binding protein associated factor 15): implicated via orthology, IEA based on caz (Dme)

Disease: amyotrophic lateral sclerosis type 6
An amyotrophic lateral sclerosis that has material basis in mutation in the FUS gene on chromosome 16.
Identifier: DOID:0060198
Synonyms: ALS6; amyotrophic lateral sclerosis 6; amyotrophic lateral sclerosis 6, with or without frontotemporal dementia; autosomal recessive amyotrophic lateral sclerosis 6
Parent terms: is a amyotrophic lateral sclerosis; is a frontotemporal dementia
